Disease: Sinus Bradycardia, CTCAE
Species: Homo sapiens
Database: DisGeNET, all sources
UMLS: C1963175
Class: Finding

Score 0.1 to 0.3 (20):
ANK2, CALM1, CALM2, CAV3, KCNE1, KCNH2, KCNJ5, KCNQ1, SCN4B, SCN5A, SCN10A, SNTA1, NOS1AP, KCNE2, HCN4, AKAP9, TRDN, POPDC1, TNNI3K, PRKAG2
